Compound: PD232865
Species: Homo sapiens
Database: Probes & Drugs

Targets (5):
- AMPC: biochemical pActivity 4.45
- GAA (alpha glucosidase): biochemical pActivity 4.9
- HIF1A (hypoxia inducible factor 1 subunit alpha): biochemical pActivity 5.5
- LMNA (lamin A/C): biochemical pActivity 4.9
- NPSR1 (neuropeptide S receptor 1): biochemical pActivity 4.9
